mantle zone of r6BI
Mus musculus (genes given as human orthologs), Harmonizome dataset Allen Brain Atlas Adult Mouse Brain Tissue Gene Expression Profiles

Set type: tissue
Association: gene-tissue associations by differential expression of gene across tissues
Measurement: gene expression by in situ hybridization

High expression (783):
SPRYD4, FAM228B, PYCR2, UMODL1, CTRC, SLC35F2, ERVFRD-1, PLEKHM1, IP6K3, VSTM4, ACTB, SLC16A12, ALX1, TMEM17, ZNF189, USP49, DNASE1, PIN4, LRP2, CUL4A, USP40, SYCE2, DMTF1, MINDY1, DNAL1,
APOB, ALDH1A3, CLPX, ZFP3, UCP3, NACC1, OTOP1, CCDC8, CRBN, KPLCE, TRAF3, ELAPOR2, SPN, REL, BCL2L1, PSMA8, MED18, IRAK1BP1, TSHR, ZCCHC17, SGPP1, RHAG, PCDHGA2, ATP5MJ, TOP3A,
SIGLEC8, PRODH2, FBXO17, BEND3, CHST6, ACADM, EPRS1, HSPA4L, NODAL, ARMCX5, ZNF208, CKAP2L, PPOX, SAMD15, GTSE1, APLP1, PRR9, ZCWPW1, ACTR5, PCDHB1, CYP7A1, FBXL7, PCNX3, GALNTL5, CLPTM1,
WT1, VN1R4, NXPH2, ZNF471, POLR2A, ZNF503, FBXL15, KAT5, OR10J5, ACBD3, PLAC8, GORASP2, MCAM, METTL21C, DCAF8, CS, RAB29, MTRFR, ZFX, BPIFB4, CYTH2, NME4, ABHD10, ACAT1, POPDC2,
DIS3L, LOC730159, SRP68, TJP3, TRMT13, NT5C3A, OLIG3, SFRP4, SLC12A3, KCNMB2, NDST2, ADAMTS17, YJU2B, NCKIPSD, LY6G6D, TMEM54, MID1, TARM1, SORD, APOBR, MGAT4B, GRAMD2B, IL33, GADD45GIP1, CDC50B,
SNX30, PHYKPL, SCPEP1, GPHB5, SLC16A6, COA4, TNS1, SH3RF3, BYSL, PNPO, SLC35B3, FOXA3, UBL4A, DNAJC5B, PGAM1, BCAS3, ELAVL1, UGCG, SAE1, LRRC27, ZNF341, ABRAXAS2, RNF224, DDX27, GALC,
GALNT1, FCHO2, LIPI, BTD, LMOD2, TMPRSS7, AGR2, SNN, ISOC1, SACK1C, SUFU, DBX2, OCM, CAST, ACAD8, WDR1, ANKLE1, ALKBH2, BANF2, SCARB2, TFE3, ARHGEF1, ATL1, CLCN6, CDA,
AICDA, TAF11, CENPQ, PHOX2A, C10orf62, FAM170B, DIP2C, PGCKA1, EMILIN3, TNNI3K, STX17, TCTA, SRP54, NDUFA6, KISS1, RBBP5, DYTN, PKD2L1, FAN1, YWHAH, SNCG, TLN1, RNF222, TMEM192, TCEA3,
TBX15, PKNOX1, SLC15A3, TRAT1, GDF7, LEMD3, PARPBP, SAP30L, ZNF622, ONECUT2, SEPTIN4, HMX3, ACSM4, RHOT1, FASTK, PRRG4, APOO, QPRT, HSPA12B, DDB2, SNAP29, DUS4L, SPTSSA, PSME3IP1, HDAC10,
GSX2, LIN9, KLF7, ETFDH, UBE2F, AARD, ATP6V1E1, UTP3, TAF7L, BPHL, HNMT, CREB3, SCTR, ESD, C9orf85, HPX, NDUFAF2, TAS2R4, EIF4A3, AKT1S1, PSME3, DBNL, PHB1, NMRK1, EMP2,
IGF1, CDC16, RNF6, SLC1A7, C12orf43, SDR42E1, TADA2B, SOX13, SMIM12, PRPSAP1, HMGB4, ZNF597, EPHB4, CUL5, ACACA, MAP1LC3B, TTBK1, EGF, GLOD5, IL4I1, AGPAT3, AQP11, DSE, HMX1, KCNS3,
ZFP91, POP7, NUDT22, MICB, ASB5, SLC30A9, SLC38A10, MZT2A, ZNRD2, DMP1, MRPL58, COG6, EIF4EBP3, GGCT, PLAAT5, AARSD1, PSMB7, CLASP1, PBDC1, CFAP68, ITPR3, IFI16, TUBA3E, ZSCAN29, RFXANK,
MSH5, FBXO41, DAPK3, MAST4, GAB1, LETM2, SNX27, XPNPEP2, CARMIL2, ARL13A, MAB21L2, DAND5, TBX21, ATOX1, ANXA2, NSDHL, HEMK2, RTL3, GAS2L1, SCN7A, COPS7B, INTS4, TRAF7, PPY, DEPDC7,
COL19A1, TAS2R38, DCK, SLC38A4, PPP1R27, CHM, DOK1, SNX19, EHMT1, DSC2, RFX6, SPACA9, ENTPD6, SERINC3, HMOX1, TMEM171, CAPZA3, UFC1, SMURF1, SUCLG1, EPPK1, USP20, COQ7, BARX2, OR1D2,
PRKAA1, MYBL2, FIG4, IRGM, ERICH3, MMEL1, KLHL15, EMC10, RANBP1, AWAT1, BCKDK, SGCB, PLIN4, CMSS1, PRSS37, IRGQ, TTLL7, GLB1, TSTD2, FASTKD3, DCUN1D1, CLUH, CD302, ZDHHC21, HS6ST2,
STK38L, RUVBL1, LCORL, GTF3C6, ZSWIM7, C8orf58, CCDC25, SCAPER, MRFAP1, WASHC5, CCT5, SAXO1, NUDT15, TMEM248, STAT1, PLET1, IRAK3, PGRMC2, RHOJ, APBB3, RBM4B, TMEM205, BRAT1, KCP, MYBPHL,
LOC100505478, TOR1AIP1, PGGHG, WDR89, TRIM36, COG5, ENPP5, CYP2S1, ENDOD1, TMEM169, CHD6, PNLIPRP1, FOXF1, TRMT10B, KATNA1, KLF6, PRDM5, SH3BGRL, BCAT2, CCDC125, TTC39A, SEMA4F, PDZD7, RAB13, PLEKHS1,
ELF4, HERC6, DNAAF19, SMPDL3B, MCM3, ZBTB21, TFPI, PTCD2, YARS1, THRSP, FBXL17, PPCS, TMC4, CPXM1, OASL, FFAR4, SHQ1, RAB39A, LRRC8C, FBXO33, BRCA2, PHF20, RRAGC, ZBTB6, LILRB3,
ATP5MG, KGD4, DYNLT3, GMPS, PRORP, CD164L2, MED19, MSH2, FANCA, MGARP, FABP5, LCN9, UPK1B, PLXNA3, SLAMF1, MOSPD3, CCT7, WNT4, FGGY, EPB41L3, TNNI2, CTF1, HMGXB3, PIGP, CC2D1B,
ELOC, FAM227A, NSUN2, AP1G1, ATP5PB, MICALL2, MAP2K7, TEX2, EPS15, ZNF112, C16orf78, INHBE, ADPGK, ARHGAP42, MOK, MRPL47, MAP4K5, CMAS, PPP2R5E, ADCY3, KLHL26, PRPF18, PPP2R2B, TMEM143, RAB30,
RNF208, FRMD4B, CCDC110, UBE3C, IARS2, COG4, NDUFB6, KCNH8, EMD, DRC10, MEA1, MAPRE1, TBXAS1, MCM8, BLMH, JPT2, MRPL35, PSMA5, ISCA2, PI4K2B, CAMSAP3, TRPV1, CHPF2, LTA4H, CCR4,
FSHB, KRCC1, FAM163A, OR1M1, APLP2, HES6, RABEP2, SLU7, ARTN, CCDC38, MSGN1, ATP2B3, PLEKHG4, GLRX3, HLX, GPR45, ILRUN, MARCHF5, SLURP1, SGSM3, PCYOX1, FANCD2OS, WBP2NL, IFNGR1, CCS,
FUT4, BCAR1, DAAM1, CPEB2, SLC51B, SUDS3, PLSCR3, RTN4IP1, MYF5, BIN3, ADAMTSL2, VPS35L, KCNA3, PFN1, H3C8, NRAP, ARL5A, BPIFB1, SMG8, PMP22, SC5D, CA2, CPTP, TAS2R39, ERCC5,
IMMP2L, IMPA1, CABP4, GTF2E1, CSGALNACT2, PSENEN, DISP1, TMEM184B, BTNL9, NCS1, ERAL1, RIC3, CCDC184, KPNA7, NHLH1, DDR1, GPR82, CCDC124, ARHGDIG, JAK2, DCTN3, COPG2, PIK3CA, PIK3AP1, STX19,
SLC24A4, CNIH1, C12orf56, DYNC1LI2, FAM174A, C19orf18, MRTFA, H1-2, KLHL20, SCAP, MED21, HSD17B13, TEX30, MITF, KCTD5, RNF13, IMPG1, NAPSA, NAA60, PLLP, TPCN2, EIF3K, NCOA4, GTPBP8, FBXW8,
GBX2, FZD8, RWDD4, SCN10A, PCDHA9, FRG1, CSNK2B, SLC39A13, PLP1, RPP40, RELB, ZNF879, EID3, POT1, SLC6A9, NKRF, DNTTIP2, SLC35F6, WNT8B, PCDHA2, C6orf136, PRPF3, RASA2, PRAF2, LTC4S,
AIF1, THTPA, MKNK2, ERH, KLHL25, ANKRD6, HSD17B14, BEST2, THUMPD2, LRSAM1, DCAF10, TRIM8, HMBOX1, RNASE2, ANKRD44, SNRPB2, TMEM147, ABRA, CEP162, BMP6, GTPBP4, USO1, PCDHAC1, CCM2, IL1B,
TC2N, COXFA4, COX6B1, ACTL7B, WDR18, SPINT4, EDIL3, PLCL1, HOXD10, KIN, AGR3, CASP8AP2, TMEM45A, UBQLN1, CHRNA7, MAPK9, PSKH1, TFB1M, NDUFB8, GSTP1, PEX11B, CHRNB3, ACTR1A, CCT3, NDUFAB1,
ANKRD13D, PCMTD1, MYRFL, NPC1L1, PHETA2, CACYBP, SHANK2, ELAC2, CATSPER2, PRSS38, LIN7C, GYG1, FAM216B, TAS2R41, SERAC1, TBATA, NUS1, HELZ, ST6GALNAC4, DAD1, SLC6A18, IFT22, MAP1LC3A, FLOT2, PIP4P2,
ZNF641, KRT35, SEM1, MUC20, ATP8A2, PHOSPHO2, RAMP2, CDKAL1, TMEM242, SLC25A11, XK, SIGMAR1, PDCD2, LXN, KDM5D, POLR2B, MRPS7, LRP2BP, DFFA, MAPK11, FECH, FRS3, PCDHGA3, LYRM4, ACSL3,
DERL3, PPP1R13B, NDUFAF7, EIF3J, ZNHIT6, IL40, AMER1, COPB2, TRPM6, PAPLN, FDPS, ALOX5, TAT, YPEL5, PSMC1, ADGB, OMG, MYH14, FAM53C, SPATA7, COPS7A, ANLN, MRGPRE, UCK1, ECEL1,
TSPAN17, WWOX, ST8SIA4, SYT3, PSAPL1, MKI67, TNFSF18, TSTD1

Low expression (763):
CD68, VAMP7, PIK3R6, CENPE, SEC61A1, ZDHHC6, CENPK, POLR2D, KIF11, ZMAT1, OR1L8, PCDHGA5, IGFBP5, C16orf96, RASD2, ALPK1, XRCC4, ARHGEF26, ABCA9, SLC52A2, PCED1B, FHIP1B, CHRNA10, TTYH1, SOX14,
IL17RA, ARHGAP29, CA12, SASH1, CIB4, ACOT4, SNAI2, ANPEP, PDXP, SYNPR, CCDC60, MATCAP1, TCF4, KRT18, ANKRD45, PTPRC, ALPL, UNC5C, CNFN, RFX4, S100A8, SLC38A11, LONRF3, ARHGAP45, TTC13,
POP4, PER2, CAMK2A, EXOC3L4, TCAP, LY6D, FIGLA, MMRN1, HMGN1, PLCXD3, MOXD1, RFC5, CD38, BHLHE23, PLCG1, SUGP2, MPV17L2, PITX2, PRR3, CELF2, H2AZ2, PLEKHA2, SEMA3F, GATA5, OR4E2,
SLC17A9, ZCCHC24, LINGO3, C1QA, SULT6B1, CDC42BPA, EDNRB, KCNK18, SLC7A11, CFAP141, DTX3, IL17B, INTS14, LSM11, NPR1, DTX4, GLOD4, AREG, TMEM196, EGFR, EYA1, SYT1, MUC15, NUP35, AMBP,
MERTK, CCDC68, LTBP4, CENPB, ZNF467, TMOD4, STK32B, TASOR, INSRR, RRAGD, TM4SF1, RAP2B, ARL13B, NCKAP5, WDR83, SAXO6, PLEC, DOCK2, SEPTIN1, LGALS3, ZFP92, PNPLA1, OPN4, SEMA4C, RAP1B,
PCDHGB5, PLAGL1, C11orf68, MGAT5B, ST14, HR, KCNIP3, VEGFA, CCL24, EMILIN1, XRCC1, APOLD1, CD200R1L, MFAP5, CIC, TNFRSF13C, MTCL1, RSPH4A, USP51, CCNB3, PRKCD, LAMC1, TMEM263, MAN2C1, ARNT,
VSIR, DISP3, CEP63, SAMD8, CD300A, RPL37, SARS2, COL4A3, PCNX4, PHC1, CD44, PAX6, SNX15, SERTM1, RTBDN, SNX18, DUSP12, CD300LB, OXT, DNAH5, PCSK5, ZNF76, MYO1B, AMOTL2, MCOLN3,
SMARCD1, LAPTM5, PCDHGA9, JMJD1C, SLITRK5, RASSF10, ACTRT3, TES, TCP11L2, KCTD11, PTPN7, SLC60A1, CDKL5, PGPEP1, PLXNB2, CENPT, DUSP29, GAL3ST3, FEZF2, GRIK3, MRI1, TEX56P, SRGAP1, ZER1, ARMC3,
COMMD7, KCTD13, MRC1, ZNF91, CCDC59, OBP2B, KCNMB1, PDZD11, OR51B6, SDC3, SAP30BP, TET3, NTRK1, ZSWIM8, FAAP20, ATN1, NTN1, MYO3A, GNB4, EPYC, DSC3, GKN2, MMD, NID2, PRKD1,
P2RX7, CSN3, OR1Q1, PARP2, ETV2, PPP4R3B, MRPS17, OR1B1, TRANK1, NGEF, ZP1, TXN2, AGBL5, LAMB1, GLI2, SLC25A41, NUP88, VPS45, MPP3, ICAM4, IL23A, ITGB8, PRX, DDX5, PLAU,
JMJD6, SCAI, CAPN13, SPAG16, RREB1, SYNE1, ST8SIA2, EIF4B, PFKFB4, HNRNPLL, DDA1, PLEK, SHISA5, MYNN, CDC42SE1, FRAT2, ITPKA, INTS13, GSTCD, KDM3A, PRKG1, SLC15A1, PPT2, RNF114, PLA2G3,
AGER, NRM, EEF2KMT, OLFML3, GPR162, ZC3H3, PCDHGA10, ZP2, SLMAP, ABLIM1, CBR4, CCDC82, TBC1D16, PDGFC, SIGLEC10, FGFBP1, STXBP5, RAPGEF1, KIRREL1, PTPRZ1, FBXL3, SH3PXD2B, DMRTC2, RHOBTB1, ZNF408,
WFS1, TRIM40, SHISA7, GALR3, KCNH5, USP46, NMD3, UTP4, PTPN2, ZNF335, KLF5, GID8, TCN2, JPH2, NWD1, KAT14, DHTKD1, C5orf52, AMIGO3, KCNJ9, ERLIN2, TRPV4, SUZ12, BAZ1B, TNXB,
KIF2B, CCR2, SFRP5, TAFA2, TRPS1, AHNAK, DDX39B, FGR, EGR1, MAP3K14, CLPSL2, PCDHB4, DUSP9, DISC1, FBXL14, CDH19, TSPAN14, PABIR1, SNTB2, MAP3K12, HIPK3, SYT16, MALSU1, USP2, HHIPL2,
SVBP, KLHL6, CDH15, KLHL7, CTNNB1, QRFPR, CYRIA, DNAI4, PAQR3, INTS6, ELP6, DOCK4, OSBPL11, DKC1, NNAT, SUSD6, PCDHGB4, UQCC4, ICOS, DPYS, TMEM221, NEURL3, GMIP, UVRAG, TNIK,
PHIP, CDK13, GATC, ZBTB34, PRSS16, HFE, CYBA, ARHGEF39, LAMC3, FYCO1, TSGA10IP, RIMS2, ZNF606, SOX30, SKA2, PNISR, FZD7, SMARCA1, UBTF, HOXA3, NXPH3, PCDHGA8, PIRT, CTXN1, SEC13,
CSPG4, SPATA46, DNAAF3, CCAR1, GPBP1, ANO1, CACNA1G, KCNJ4, H2AC15, SPON1, PTPRA, ARHGAP1, RPS6KA5, ZNF43, LPL, NOC4L, PDIA2, AQP7, SOX2, GJD3, CABP5, POLK, TNFRSF18, WASF2, GFOD2,
CILK1, ZNF292, ULK4, COQ4, RUNX2, AKR1C4, PDLIM5, ID3, CD47, ATP4B, ART1, POLE, SPMIP10, ZNF426, PABPN1L, DDR2, CAPN10, HMG20A, RAI14, MAK, KCNK16, PPP1R21, NPL, METAP2, ATXN7L2,
CBFA2T3, SCN5A, SLC22A6, CCK, MYF6, SDHAF2, SYT14, BBIP1, SNX24, RPL21, TBC1D20, GPSM1, MORN4, CTDSP1, LRP1, HP, CD6, EPHX2, DCHS1, SLC35F1, ST8SIA6, PTGES3L, WHR1, OPRD1, TMC8,
THPO, CBLN1, TRPA1, C7orf25, GTSF1, SLC13A2, TDRD6, PRDM16, RLN3, INHA, WNK4, SOBP, FZD5, TRIM44, COL1A2, PCDHA3, ANKRD23, DLL4, VWA2, NARF, CHRND, GRIK1, VSIG4, PTDSS2, HES5,
XKR4, C1RL, CHTF8, CCDC57, LANCL1, PPP1R17, SLC39A4, AMN1, MYT1L, CXCR3, CHN2, KY, ZMIZ2, TPM3, SCAMP2, FAM90A1, PDZRN4, TARBP2, ZMYND11, KALRN, KRABD3, GUSB, AGBL3, LILRA5, CEP295NL,
IER5, LUC7L3, HMBS, GPD2, SND1, USP53, MTG2, HAAO, NXPE4, IKZF1, PLCL2, IGFBP4, IFIT1B, VCAM1, USP30, SMARCAD1, IL36R, TMEM181, CXCL14, WDR33, ZNF777, CEP89, TRRAP, CLIC3, C1QC,
EED, FAM13C, TXNL4B, THOC1, ASRGL1, GABRD, MBOAT2, GLRA3, ACOT2, MAP3K2, DOCK3, REV1, VWA3B, CNKSR3, PTPRB, KDELR1, PITPNM2, AGPAT1, DGKK, RHBDD1, CALB1, TENT2, SLC12A9, WNK2, DIS3L2,
ARHGEF18, CSNK1G1, FNDC9, FAM133B, PCDHGB6, ZBTB5, SNX13, OSBPL10, SYT6, CDK7, MED12L, CDH16, PODNL1, USP6NL, C19orf38, MOV10, CLDN19, NIM1K, NAT14, WBP11, DIDO1, DDX18, KLF12, PIWIL2, P2RY6,
YY1, ZNF239, DCAF12, FAIM, SLC22A25, TAS2R14, SAA2-SAA4, SLC31A2, IMP4, ACOXL, SPTBN1, ZNF593, MED16, RASL11B, TGFBR2, NEUROD6, WIPI1, BSX, SLC9A2, KCNF1, FAM107B, ETV5, MANSC1, MYLIP, NSG2,
NUMBL, HIPK1, C9orf78, CCNK, AFAP1L1, ARHGAP4, IFIT1, GLIPR1L2, ARHGAP33, CEP295, GLIPR2, PLXND1, NDFIP1, IL1RAPL2, PHKA1, CD300LD, STX11, PLK2, CHRNG, PSD2, DMRT1, SRSF2, BMPR1A, ICMT, NCAN,
PRRG3, COL7A1, PCGF2, PCDHA1, DDX50, CNNM4, DENND2B, ZNF717, POFUT3, NIPAL2, PPP3CB, ZMYM6, MEF2D, NFIX, AK4, WNT10A, POU2F2, TMEM132A, FGF2, HTRA3, CDK2, U2AF2, FAM81A, CNBP, HIVEP2,
CTDSP2, VPS13B, SH3D19, PPP6R1, ZNF281, MLPH, CSTF3, FOXP3, CBX4, IL10, LEF1, FOS, ANKRD53, CNPPD1, GDPD2, UNC45A, EFNB1, THBS4, TSLIG2, ADGRB1, THOC2, RPS27L, ARGLU1, C1QTNF3, ETV4,
RMDN1, CTPS2, ECHDC1, CASQ2, ARG2, UQCC6, ZNF287, TCF3, CHIT1, ASPSCR1, VWA3A, IER5L, GPR152, SHC3, BBS7, GLDC, DLX4, TICAM2, NOP58, NDST1, PPIC, POP1, ZC3H12A, SH3RF2, RBM45,
RAC3, LIMS2, ABHD13, PPAN, IGFBP7, ZBTB37, NUP214, HIC1, TRAM1L1, PTPN21, HACL2, CYP2C8, SLC2A8, ANGEL1, VMAC, NPY1R, XCR1, GRM8, DNAJC28, POLR3H, CLIP2, FKBP10, LDHA, SQOR, PLEKHA4,
CCR10, WWC1, NEUROD2, SLC2A12, PCDHA10, NUP107, CPT1B, FBXL8, IVNS1ABP, DYNLT1, SLC6A13, POGK, ZIC1
